Organism: Homo sapiens
Source: Harmonizome
Protein domains predicted for gene products based on sequence similarity to known domain signatures

Proteasome component ECM29/Translational activator GCN1: GCN1, ECPAS
Integrin-linked protein kinase: ILK
DeoC/FbaB/ lacD aldolase: DERA
Citrate transporter-like domain: OCA2
Glycosyl transferase, family 13: MGAT1, POMGNT1
Translation initiation factor aIF-2, bacterial-like: MTIF2
HAD-superfamily hydrolase, subfamily IB, PSPase-like: PHOSPHO1, PHOSPHO2, PSPH
Lysozyme-like protein 1/2: LYZL1, LYZL2
ATP-binding cassette subfamily B member 10: ABCB10
Cyclic nucleotide phosphodiesterase: CNP
Insulin-like peptide 6: INSL6
cAMP-dependent transcription factor ATF-3: ATF3
Glycoside hydrolase, family 63: MOGS
Zinc finger FYVE domain-containing protein 26: ZFYVE26
Glyoxalase/Bleomycin resistance protein/Dihydroxybiphenyl dioxygenase: GLO1, GLOD4, GLOD5, HPD, HPDL, MCEE
ATP12, ATPase F1F0-assembly protein: ATPAF2
MaoC-like domain: HSD17B4
N-cadherin: CDH2
Integrin beta-8 subunit: ITGB8
Mediator complex, subunit Med15, metazoa: MED15
Pantothenate kinase, acetyl-CoA regulated, two-domain type: PANK4
Distal-less-like homeobox protein, N-terminal domain: DLX2, DLX3, DLX5
Calponin repeat: CNN1, CNN2, CNN3, TAGLN, TAGLN2, TAGLN3
Hepatocyte nuclear factor 1, dimerisation domain: HNF1A, HNF1B
Calcium-responsive transcription factor: CARF
Tumour necrosis factor receptor 18: TNFRSF18
B-domain containing protein Kua: PEDS1
Signal peptidase 22kDa subunit: SPCS3
Co-chaperone HscB, C-terminal oligomerisation domain: HSCB
Neuromodulin gap junction N-terminal: GAP43

Collection: InterPro Predicted Protein Domain Annotations
